Organism: Homo sapiens
Source: Enrichr library GO Biological Process 2026
Set type: genes annotated to a Gene Ontology biological process
Resource: http://www.geneontology.org/

Genes (73):
PIK3R2, SEC31B, TGFB1, UBR5, TRIM28, TPR, CAMK1, SAR1A, PCNT, PCM1, MLLT6, XBP1, ANP32B, KIF20B, PRKCD, ZDHHC2, ERGIC3, SMAD3, VAMP2, RBM22, RAN, ZFAND1, YWHAE, CEP290, OAZ2,
RAB29, FAM170A, SIRT6, HYAL2, JUP, EFCAB7, XPO4, PRP4K, ZC3H12A, AKAP5, RUFY3, HDAC3, ASPH, ZIC1, MAVS, SEC24B, IPO5, AKT1, RIPOR1, ZPR1, ECT2, SEC31A, SEC24D, BAG3, ICE1,
B3GAT3, PDCD10, CHP2, TENM1, HCLS1, RAPGEF3, OAZ1, SEC24A, PRR5L, IL1B, GSK3B, SEC13, CDH1, SEC24C, CEP131, SAR1B, GAS6, FLNA, EMD, EP300, PIK3R1, PLK3, DMAP1

Gene list: Positive Regulation of Intracellular Protein Transport (GO:0090316)
